VIIAt (part 3 of 3)
Homo sapiens, Harmonizome dataset Allen Brain Atlas Adult Human Brain Tissue Gene Expression Profiles

Set type: tissue
Association: gene-tissue associations by differential expression of gene across tissues
Measurement: gene expression by microarray

Low expression, continued:
EZR DRC1 EML1 SPEF1 CXCL12 TRIM49 EMX2 PRSS23 C2CD2 TLR5 SURF4 IFITM1 HES4 ST13P2 GJB6 RGL3 HSPH1 TOX3 LHX6 RLIMP3 TRIM48 ADGRA3 SLC22A3 BRINP2 OCIAD2
TPRXL PEBP1 LTBP1 INF2 LIMD2 SECISBP2L GPAT2 FMOD GBP4 TSKU IFT80 BCL11A LHX2 CAPSL DDX60 JAG1 CTAGE9 IRAG1 MX2 COL1A2 PARVA SPIN4 APOC2 ADRA2C ZFP36
PPP1R26 CST5 CAVIN2 PRICKLE2 OSBPL1A HSP90B1 USP6NL MYLK TSHZ2 IGFN1 RASSF5 CXCL14 INPPL1 TRIM49B FYCO1 EIF5B INPP5D CRYGD GSTT2 KIAA1671 LOC729305 HCFC2 FOXO1 CYP2B6 ALDH5A1
FES LONP2 PIH1D2 PLAAT2 THNSL2 SIRT3 CDK5R2 BARD1 IGSF1 MRO FYB1 HSPB8 NOL6 TBX2 CPO RNF141 CPNE7 CDH8 GSAP FILIP1L SNPH DMWD ADM2 C1QL1 SH2D5
AKAP13 COPZ2 DOK1 ANKRD33B DAP BCAN YES1 FAM171A1 CAMK2N1 SPSB1 CD248 SUCLG2 PDLIM4 LBH TNS1 FOS NMRAL1 MRC1 FCGRT DRAM1 OPN4 CFAP206 ESAM TMEM82 SH2D2A
JAM2 LOC339352 CD4 INSYN2B ANKRD30BL SHISA7 CSMD3 UTRN GAST LOC389895 VANGL1 PRXL2A ADIRF NDUFS5P2 MGP KCNE4 CDK6 DNAJB1 CHRM4 PPP1R11 LIX1 ADGRG6 GDPD2 MIR4435-2HG FOXD1
SLC49A4 SETP10 STAT6 THBS4 PNPLA3 FKRP PAX8 PALM2AKAP2 ST8SIA4 IQCH ZNF277 PPP2R3A DDX10 PAPSS2 CHMP2B WWC2 RTN3 TUBB4B DLL1 PDLIM7 TWF1 TSC22D1 FRZB HMOX1 PDYN
GOLIM4 MT1A GJA4 APOC1 PARP9 MAP9 TAC3 LOC389199 SLC1A2 DCX SH3KBP1 TCP11L1 ENOX1 CCDC152 FAM174B CEBPD MMP17 CYB5R3 HSPA9 CACNG1 DACH2 LRRC34 ACBD5 GRAMD4 ADH5
LOC442113 NKAIN3 PEBP4 GJB3 IGFBP3 BRD3OS RPL26L1 IMPACT NAV1 MAN2B2 NEURL1B TMEM47 SEMA3D P3H2 ZNF503 KCNQ1 SLC39A12 SLC14A1 POU3F2 URAD BACE2 SLC2A9 LRRCC1 ITIH5 PRDM5
MUC3A ENDOU GYG2 UACA LOC729739 MMRN2 RALA TRIM51G CACNA1E KATNAL2 SHISA9 MTA3 C2orf72 HBA2 EEF2KMT LACTB2 FAM20A KRTAP19-8 NHSL3 B3GNT7 APOLD1 TGFBR3 GADD45A SERPINB2 CARTPT
ARRDC4 MIR22HG CLEC14A MT1E AVPR2 TMEM175 HSPD1 SCARB2 APEX2 WNT4 ADARB2-AS1 GPR88 FN1 NMI CDC14B FGF13 LRRC8C TEK DNAAF11 HMGB3P1 MDGA2 CEACAM21 CD38 TDRD10 DYNC2I2
NKX3-1 PMEPA1 UGGT2 TXNDC17 OR8B8 C2CD4B CNDP2 ABCA1 DPP10 XAF1 ACTC1 ZFP36L1 AKR1C3 MT1G ELFN2 RMI2 FBN1 FOXI1 GPR17 CMPK2 PGAM4 NECAB2 LINGO2 AP2B1 SH3BGR
EDA SWAP70 DCLK2 MX1 PLAC8 PHGDH TSPAN6 HPGD CXCL2 PLXND1 VMA21 COBLL1 B3GNT2 HTR4 CLIC5 PCDH11Y SPR CPPED1 ISG15 SOX11 SLITRK1 OR5L2 CCND1 FBLN1 HSPA1A
SNTA1 FSTL1 PPP1R2B ACTR2 LRIG3 TANC2 SLC40A1 DLC1 PDGFC HAAO RGS14 LRRC41 DCTN1-AS1 HIP1R PLAAT1 HS3ST3A1 CDH6 KIF21B TGFB2 RBMS3 PLAAT5 SIGLEC10 TRIM5 ARAP2 NEK6
PPP6R1 EDNRA TACC1 NEUROG3 HMGB3P6 KIF2A LILRA1 SPANXB1 PTPN14 ANGPTL4 AGTRAP PLPPR4 EPB41L1 LCP2 IFI35 HEG1 CYB561 GNAL RAB6C AKAP19 EGLN3 B4GALT2 ITGB8 LRRC10B ARHGAP18
C6orf118 PGAM1P5 CHMP1A KLHL25 BAAT RHBDD2 ARID5B CX3CL1 SST CAV1 LINC00839 ALB NDST1 LAMC3 IFI44L HCAR1 MYBPC1 LPCAT2 FGD4 TOX2 CHRNA7 SIGLEC6 OLIG2 PPP2R5A MAPKAPK3
C8orf48 NCAM2 GGTA1P LOC389607 SSTR3 CYP17A1 OLR1 B3GNT6 RABEP1 EPHA10 NPHS2 IGFBP7 F3 GHR PCDH8 SRPK2 OR2H1 PALLD PCDH20 MAP1B HCRT DIPK1A FRK HS6ST3 TMEM135
SNX9 CTRB2 IMPA2 FAS EYA2 RHPN1 PDP1 CTXN1 SLC29A4 CACNA1H BRCA1 MAOB ADM BCAP31 DNAJC10 PPP2R2B ATP10A OR10A5 BAALC VARS1 DOK5 SMAD6 RASD2 SEMG2 TRPS1
LDAH SPTBN1 ALKAL2 PCED1B IDH2 PCDH10 SOX6 ARSF ALK EPSTI1 PLCL1 LOC100128364 BEX1 PARD3 RGS2 CHEK2P2 KCNIP1 SLC15A3 GAREM2 HSP90AB1 ST6GAL1 PRR29 YBX3 MAPRE1 ZNF396
SOX8 ZFP41 NPL OR7E156P PTRH1 RIPK2 CASTOR1 ITPR2 COL11A1 MECOM LMBR1 DPEP3 ST6GALNAC3 IGSF9 CFAP73 PPT1 RYR3 RRAS SLC12A8 FTL C1QTNF7 RAN MYBPHL OSBPL3 SLC22A23
CMTM3 CHEK2 SETSIP FOSB GFAP CCDC25 REP15 SYNPO SCAF1 NPY1R YDJC MCUB KCNK2 MAGEC3 GPR160 LRRK2 IFT70B TCP1P3 ZBTB45 HRH1 FIGN VPS41 CALY EPHB4 SSC4D
AHCYL2 PRKCA SP110 CSGALNACT1 VAV2 CD58 PCDH19 GYPC TWSG1 MIR100HG FAXDC2 SUCLA2 HTRA1 FGR GLUD1 HIGD1A FBP1 TOLLIP TGFBR2 C11orf97 PI16 EPB41L2 CCDC91 EDARADD PAWR
ABHD12B CD3D B3GLCT TRIM22 UNC5C HSDL2 RRM2B CD79A TOP1MT CASC15 ELF4 XKR9 RGS9BP FGD5 CIB1 BLVRB PRMT2IP RPRD1A RASAL2 CCNY ZNF217 SHROOM4 ECHS1 MIAT ROPN1L
PYY2 CETN2 PLEKHA2 WDR86 GGNBP1 THEMIS2 TNIK FAM162A MYL9 PCDH11X PCOLCE2 EIF5A2 KCTD10 CPNE4 NEFL HSPB6 ACY3 CCDC70 NECAB3 POC1A SACS FLJ43681 PLCE1 GLUD2 SYNM
ITGA9 ADRA1D ZSWIM4 CSDE1 EPAS1 SPX CORO6 OR10H2 LCE1C SRPX2 LOC100287852 IFI44 LY96 RAB42 DOCK8 PNPLA8 FTH1 ALDH2 SYAP1 BCORP1 LHFPL3 IFITM3 FKBP9 CYTOR TP53I13
LRRC75A ZFHX3 PRKD2 UPRT DNAH7 GLG1 MYO10 PLAC9 SH3BGRL3 LOC400750 PPIF SPATA4 IFNGR1 CES1 RHOBTB2 CHRNB2 LOC100129455 OSBPL10 PALMD DDN PROM1 LOC100288929 CDKL2 OR7E91P CH25H
CAPZA2 FAM161A QPRT CDH12 MAP3K8 CCN3 DUSP18 ARID5A LRRIQ1 GEM WDR1 IL13RA1 OLFM4 FAM81A COL10A1 LINC01098 PXDN NTN4 TTC39A NLGN4Y RAB5A SLPI PTPRJ MRAS CHURC1
ATF3 SARDH SGSH BHLHE40 TLR7 ARHGEF6 TMEM95 DPYD ETNPPL H1-9P GRIN2B LRRC43 WARS1 GRAMD2B SRD5A3 WDR31 PHGR1 ISCA1 SH3BP4 DUSP6 CIMIP5 CTSO MAOA C1orf122 DIO3
CTSB SOD2 TMEM176A YBX2 VSTM1 SPTLC2 KIF17 DIMT1 RXRG NME5 PECAM1 CEP41 C3AR1 RDH10 CREB3L2 CXXC4 BCAP29 PTPRN2 LINC02897 VWF DCN CCR1 ERICH5 MIPOL1 ENGASE
LINC01260 SOX21 SLC3A2 DCAF12L2 PTPN11 RCSD1 ANP32CP HES1 UHMK1 GBP3 FOXL1 DGAT2 B3GAT1-DT ARMCX3 MARCHF4 GML XPO6 FZD4 SORCS1 RIN2 GLI3 ALPK1 MN1 FTH1P20 PON3
ELFN1 TMED2 ARL6IP5 ITGA1 RAB10 DCC NRG3 SLC9A2 UBE2L3 LDOC1 PTPRK NKX1-2 DGKB DIAPH2 PCSK5 RPRM ALG1 RALB LOC643997 ANKRD50 NXF3 HBA1 PWWP2B CTTNBP2 LEPROT
KRTAP2-4 QPCT WDR43 MPV17L2 LINC00545 HSDL2-AS1 ANKRD29 CPD MAST4 SYT6 RASGEF1B TTF2 NDUFAF8 TMEM44 RND3 NPC2 STYK1 HMX3 SLC67A1-AS RNF157 PSPH LTBR B3GAT2 GALNT10 TBL1Y
ADK ADI1 DIPK1C SNX7 JADE3 EYA1 FXYD7 GGCT RHOQ CAPG BEND5 SIK3 REST SLC2A13 ARPC3 PSENEN ATRNL1 HMGB3 DMRTA1 PLBD1 HS6ST2 EGR1 MEFV ATP5PB NCBP2
SRGN MGC34800 DYNC2LI1 ZCRB1 PCDH7 TMEM123 CFAP263 GPR12 UNC93B1 PTP4A1 TAFA4 MCAT ARL8B CCL3L1 CMIP BGN APCDD1 MAN2A1 APOL4 ACVRL1 AP3M2 GAS2 MMS22L BCL3 CAB39L
CRHBP FBXO32 PRKD1 FNDC3B PHETA2 FAM86C1P ZNF215 RAB31 WFDC2 CFAP52 WNT6 BTBD1 PDCD10 FAM13C HMGB3P22 PALS1 CRYZ GPC4 BMPR2 C5orf58 FAR2 IDH3A CAMKV YWHAEP5 CCDC74A
GRIA3 GPR26 LGALS8 CTRB1 OR2W5 DCUN1D4 PDE4B LRRC55 ORAI1 PPIC E2F1 MPST ANO6 CYSTM1 ARHGDIB TMED5 PRELID2 WDR7 DOCK11 HOXB13 GJD3 SLC30A9 CFAP251 CXCL3 LIFR
KLRC4 SPINK7 CENPE NPNT PRDX6 FKBP5 TAX1BP3 NDN DSP A2M GRM7 NGRN PPP2R5C IER5L PPIB SNORC KPNA1 CT47A11 LINC01590 AKIRIN2 ANK2 CXCL1 LOC402644 DNALI1 DRD5
SLCO2B1 GSN TSPAN3 OAT EXTL1 FLRT2 NRP1 MAST3 DMAC2L LARGE2 PDE8B C1DP3 KCNQ3 FHOD3 SRI SEC16B SREBF1 C2CD4C CSF1R GAS2L1P2 IRAG1-AS1 ETV6 CYBA SIL1 ARC
ERICH2 CCL2 MATK BAIAP3 RMDN1 ECSCR TMEM151A METTL8 VWC2L PDK3 NOSTRIN TNNI3 SOX3 BBS4 AGPAT3 PLN SYNJ1 IFI27 PRR5 SCOC KCNE2 NETO1 FGF7 CDRT15P3 OPRL1
CYB5D2 IFT70A NEK10 MCF2 PSTK PRICKLE4 ALDH6A1 ANXA1 MYO1B NECTIN3 CFAP276 ERBIN CHMP4B GNG5 ABCG2 PACRG PIF1 TMEM196 CCDC102B PDZD11 KCNN3 GRM5 TNFAIP8 NTPCR CPT1A
TSPO NAALAD2 SEMA6D SOX5 PTGES3 CLPS CCDC90B SLC6A13 MBOAT2 FOXQ1 UBE2V2 CPAMD8 DUSP19 TAGLN2 SPSB4 COL12A1 MGAT4C STAR SYT17 TRIM10 CFAP90 GPSM3 DOCK6 GABRA5 SDCBP2
PSAT1 RNF128 SMARCA2 RNF144B DIO3OS SOX2-OT CDC42EP2 TBL1X PDE11A AK5 BHMT2 MCTP2 CRYBG3 VAV1 LACC1 MLF1 ACSL4 HPSE2 EDN3 POLD4 RNASEL NNMT FAM229B SPATA6 ZFP36L2
SLC15A2 CD86 LRRC4C SET FAM138F SLC7A2 NMU AKIRIN1 GRN PLK2 TRAM2-AS1 PCDH18 MTMR10 GIMAP4 DPCD CACNA2D4 REEP5 CMAS LOC100288911 BMP6 ARHGAP24 LMO3 ARHGAP32 BAMBI ANOS1
PHF11 B3GALT6 SSUH2 TNIP2 ADAMTS9 ASAP1 KIF3A SIGLEC14 SHE ATP2C2 BIN1 ANAPC13 APBB2 IL13RA2 ALDH4A1 PTGDS DNAJB4 SEC14L2 LOC441666 COL25A1 ARLN ABCG5 SIPA1 ETS2 GCC2
WAS EGFL7 CCNYL1 LOC100131785 IGFBP2 C1orf198 SLC35F1 GAL3ST1 MALL VPS9D1 DOCK1 RELB WFDC10B NT5E TRIP12 FAM47C MET QKI RTP4 GPNMB LYRM9 RNASET2 SHISA5 PIERCE1 OR2M7
TRIM58 SERPINI1 MAFK L3MBTL4 ARNT2 EIF2AK2 QTMAN LZTS1 GLMP FAM124A USH1C HSPB1 DESI1 LDB2 NCAN GOLGA8CP GNB4 AGBL1 MIR663AHG HS3ST5 SUB1 S100A1 DNAAF4 NKD2 ZFHX4-AS1
POU2AF3 MPC2 CDH1 B9D1 MBD2 ACOX3 ADAMTS7 SH3BGRL2 PLAU TNFSF13 LMOD1 TNFAIP6 GREM2 SIX1 BTG3 MYCT1 FBXO10 MFSD2A STON2 ANO5 SEMA5A GPX4 VDAC1P1 CABCOCO1 STK3
ZDHHC24 RAB3C PRXL2B KHDRBS2 CXADR NPBWR1 NIPA1 SELPLG ENTREP1 MAFG-AS1 SAMD5 CHPF2 BLTP1 CDCA7 CTNND1 PFKFB2 GUCY1A1 NME9 GNAO1 CDC50A ZZZ3 OAS1 RIOX2 BZW1 RAP2A
LRRC7 COL3A1 SLC5A3 SOX9-AS1 PFDN4 SLC12A6 FBXO36 FHIT SLC17A8 CD36 FSTL3 MXRA5 CYP7B1 GGT5 PRKCQ MORN2 CAST SLC34A3 CTNNA2 ETS1 OR10A2 CALHM6 UBXN8 PLAUR PNMA8B
OSBPL5 QRFPR PLD1 ABR PDZD2 CHP2 ATP6AP2 GPC5 PRDM16-DT TIMP2 RLBP1 SIM2 DPYSL3 SPAST ZEB2 MINDY4 CST3 GNG8 KIF13B OXTR DDX3Y ENKUR ANKRD24 PDCD6IP KRTAP22-1
GPR152 DMGDH DEPDC7 ETFRF1 RFPL1S DLAT B9D2 LRRTM1 POU2AF1 AGBL4 SUSD1 JCAD BDH2 ARHGAP25 RSAD2 RARRES2 DYDC2 HTR2C MAGEL2 VSTM2A IL18R1 SAA2 PAX8-AS1 TCHH ECEL1
CHRM3 SCFD2 WNT10B PPP1R36 HSPA4 PDGFRA IFTAP LOC441601 TRIM23 UBL3 SERPING1 PRDM11 CTSV CR2 SLC1A1 IGF1 TMEM181 HELZ2 BEX4 ADGRF5P2 ADAP2 CCDC71L KLRC2 TBC1D22A TBC1D13
CPTP OR7G1 LOC100289350 ASPG ADGRE5 MAP2 SIGIRR RAB36 FANCF CREG2 ABCC4 RAVER1 WLS EEIG1 TM7SF2 IGSF11 LGALS9C DISC1 TAF10 TSPYL5 ZC3HAV1L LINC00319 SFTPC ZMAT4 PRKG2
TWIST1 TFEC LOC729680 ADAMTS19 JAKMIP1 AIRE HAR1A RPL34-DT RGS4 KCTD4 PLCG2 TMEM38A LRTOMT RHOC MIR137HG SLC17A6 NCF4 PABIR3 CD52 STBD1 REEP1 DSC2 CERS1 CFD C10orf105
SERTM1 CLIC4 ANKRD45 TMEM17 ACSL3 SERINC5 PLPPR3 TMBIM6 PTCD2 HMG20B FTCDNL1 DRC2 SMOC1 PEDS1-UBE2V1 LIMK1 FERMT1 C9orf163 LGR5 KCNA4 PAX4 BCAT1 EXOC3 CRYGA SLC7A11 CDC14C
GPR183 POU3F3 ZNF707 DIO2 RENBP TRIM16 SDCBP ARHGAP6 PLAAT4 PLPPR5 OR3A2 SYT11 ZNF853 SLC7A10 CD226 LOC100130264 AADAT SLC25A45 FAM184B KIF6 TMBIM1 MGC16025 TMEM53 HEPACAM HTR3A
PDE2A RFFL NECAB1 HSFY1 SLC35F2 SLC26A11 PAMR1 LOH12CR2 RAMP1 TMEM150C FXYD5 TXNL4A RYBP POLE4 EXD2 CLDN5 H1-1 CFAP119 CDH4 HSPA12B ME1 NARS1 TLR4 SERPINE2 CFAP157
WNT3 ELAPOR1 NNT TMEM208 KALRN C4orf50 DZANK1 KLK9 XIAP ACOT13 AZIN1 HERC6 LRRTM4 SOX2 IRF9 KIAA0930 PRRG1 KCNIP3 ABRACL KCNK5 CCDC160 GABRA3 GUF1 PFDN6 GEN1
CD164 GTPBP3 CETN4P DAPK1 PID1 PCDH15 PDK4 SLC30A1 GRID1 RIMBP3 PLA2G4A GSKIP SLC1A4 TMEM33 ASTL IGSF3 LCE1E ARL1 CCDC88A TAFA1 GSTK1 TBX19 ANTXR2 KLF5 GRIN3A
GASK1B EFNB3 ABRAXAS2 LIAT1 GXYLT2 FZD2 RAB6A CDH2 KRT81 STOM IAPP ZMAT3 SIGLEC8 RAB18 TSPAN31 KCTD16 MON1A GRB14 WASHC3 ISOC1 WDFY4 ARHGAP10 GPIHBP1 TSC22D2 PLIN3
NORAD SSTR1 HERC5 NICOL1 LORICRIN TMEM120A NOP16 FAM219A ADGRF5 HYCC1 MON1B ABCC9 ATP13A4 AASS EMX2OS C1QL2 MRPL19 F12 PPP2R2C NSF LOC729683 MVB12B LOC100286895 CDH11 FAM86C2P
SHC3 ANAPC15 PTPRF SYT5 SLC39A10 EGFR GNL3 RADX SSB DENND3 SEC63 ENPP6 HMGN5 ZNF593 TMEM268 NR2E1 SOWAHC CCDC30 TRAF5 MRPS15 NEFM EGR2 BEX3 TRAPPC10 ANKRD30BP2
GDF1 TBC1D14 IFIT3 ZMPSTE24 PPFIBP1 MKRN3 SPOCK3 CENPF STS CORT GJD4 SEM1 HTR7 OSCP1 FKBP9P1 GALNT15 PTGIR GNG12 HHAT COL5A2 ADGRL2 ZNF106 NFASC OTUD6A NRSN1
SMURF1 ITIH2 VCY B3GALT2 BASP1 CRH LEPR SEMA4B CCDC39 WDR35 GRIP1 LRP11 PNPLA1 ASTN1 FILIP1 CLEC3B DNAI4 DNAJC19 ENOX2 HRK LOC392352 SUSD5 SGCD FMN1 SHH
SLC25A3 IDS IL1RAP FABP6 SLC24A4 C2orf80 MYOD1 GCLC ZNF366 PRDM16 OR52K2 COL9A1 SH3RF3 SDC3 WIPF1 LGALS1 CABLES1 TMOD2 LOC100240735 SFRP2 TRAPPC13 HPR ADGRB1 GCSH LOC100130691
P2RX6P ENSAP3 FRMD4A SORT1 MAP7D2 CDKN1C TTYH1 PDE4D HBB NAT16 GLIS3 PARP12 RCBTB2 SCARA3 HENMT1 ENO1 NKX2-8 TRAF3IP3 PCSK1 EPB41L4A MERTK LOC100129781 CHRM2 COX6C CCRL2
SRL USP14 MYRF DIRAS3 CCK TMEFF2 LPGAT1 TPD52L1 TMEM140 ZC3HAV1 CIMAP1D CDC42EP3 ARHGDIA CYTH4 PEX26 SDHAF3 TAFA5 OR2M1P DCUN1D1 APC MAN1A1 GPM6B USB1 ANKRD13C-DT HSPA13
CCDC191 PYCR2 BIRC3 FUT3 NCKAP5 FAP TNC CBLN4 WNT7A LOC150519 RGS18 ACTG1P4 KCNC2 AGPAT5 CCL19 S100A10 HEYL BLTP3B LHFPL5 PAXIP1-AS2 CHGA ABITRAM ZDHHC4 CTXN3 PTPRO
ABHD16B OTX1 ITM2A DAAM2 IFITM5 TESC LOC100132831 RBM34 LHPP RASGRF2 IFIH1 RAB6B SLC10A4 FGD3 HIGD1B DNAH6 KCNJ8 ADAM21 BLOC1S6 RAB14 APOD SDC4 DLEC1 FOXP2 ID4
ANKRD42 MIR1915HG ANO3 PCYOX1 SLC13A5 TIMM50 C16orf95 STX17-AS1 PLPPR1 FAM162B STARD3NL HTR1A STAT1 HBG1 OMG PDGFA P2RY1 VWA1 OR7E24 PCLAF COX7C DENND1A PJA2 HSPBP1 CNIH3
CYLD ITPKB GMIP BDNF-AS TBC1D19 LOC400099 GPR4 SEC11C KLRC3 PDE1B GRIK4 POLR3B RNF13 DYNC1I2 ISLR GPAM TLN2 LGI3 GALR1 MT1H SEMA4A GSX1 CDT1 DCHS2 KPNA3
CSRP1 LAMP2 OR7E36P OR4N2 NDUFS5 SP140 PLS3 IL6R TMEM91 NIPSNAP3A CCDC178 FGFR1OP2 CYRIB GNG11 TPST2 RCAN2 EIF4G3 EMP2 LYPD5 BCL2 UBE2Q2P1 CNTNAP2 GOLM2 TNFRSF10B OR2L13
EPHB2 SLC9A9 AMPD3 HSPA12A BBS12 APOOL TRIM34 RSPH1 STOX1 TUBB3 MOCS2 TENM3 SMARCA5 USP43 G3BP2 SLC48A1 LGI4 SLC30A10 TMEM117 FIBIN TXNDC5 STX7 VILL LRP5L SKP1
TENM4 RHOBTB3 ABCG8 GPATCH11 TLCD5 IQCJ TEKT5 ACAN NLRC5 MGC2889 NUDT3 CENPO PDGFRB LIAS RHCE CAP1 TCAF1 PRKACB TXLNB ATP8A1 VRK2 SAA1 IFT22 TTYH2 PTGER4
SHC2 NCALD TMC6 C1orf52 LOC645166 CHCHD5 PBXIP1 MOCS1 PHYHIPL EMCN LILRA4 TOX MAPK10 NDUFAF3 CALU CPNE5 NDUFB1 KIF21A RASL10A LOC100294033 ZCCHC17 FMNL2 TTN ATP1A2 MAPRE2
CENPS DDX24 CALCOCO2 GPT2 BBOX1 MBOAT7 PAQR9 CDC42EP1 PNMT LINC01191 GPR156 CYBRD1 SOWAHD PITPNC1 GVINP1 KCNA6 TATDN2 CRYBB3 TENM2 FRMD4B FAT3 AP5S1 TMEM130 PPIAL4G FOXA2
OCA2 TPPP3 NPY TMEM171 TSR1 LOC339803 SARAF EPS15 PDGFD LOC100129361 SERPINB8 ANKRD18DP GPATCH4 PARP8 SYDE2 ASAH2 BSND PTPRE MNDA ITPK1 IL7R CC2D2B PINK1 GSS SOX13
BICC1 GPR78 STARD13 CCDC85B PSRC1 TRIM71 MICOS13 GLRA3 VXN APP POU3F1 RRP36 PDLIM5 TMEM132B ELMOD1 TPGS2 IKBIP PRB2 PHLDA1 GLRX2 LINC02914 PLB1 ATAD2 ATCAY KCNAB2
DNAJB9 PNPLA4 CCL3 SH3BGRL CHSY3 LINC-PINT CAMK1G OR10G2 IMP4 GAB2 IL1RAPL1 SLIT2 C7orf25 ERLEC1 RGS5 SCN1A AMN1 CSRNP3 AGMAT MTMR6 SLFN5 CDH13 OC90 LINC00320 ATP6V1D
SKIL FAM186B HMMR DPY19L4 PTPRM PNMA2 GMFG SLC38A8 KIF19 PANX1 CHORDC1 RIIAD1 EFHC2 ISYNA1 PPBPP1 CLCN3 LINC01106 SCRG1 HTR2A CD7 FADS2 MTX3 RAB7B CCDC3 LRRC9
SLC35D2 SLC25A33 STK32C SCUBE1 CD27 GUCY1B1 LDHD CD34 TSHZ3 CMBL ENAH PTDSS1 TRIM69 MMD2 SCO1 RAB7A SLC39A11 DNAL1 RORB ARMC10P1 ARHGEF10 RNF11 MPEG1 DNAJC15 ARHGEF4
LY86-AS1 KCNB2 PEX5L MESP2 TAC1 PRRX2 SMAD2 EIF1AY GAB1 ATXN10 PCOTH PLEKHB1 RBMS1 EDIL3 PLA2G10 CKMT2 BABAM2 GRSF1 LAYN KANK4 LOC391334 FAM161B SHISA4 NKX2-3 MAGEB2
FDX2 EXOC6B DACT3 OLFML2B EIF3J CHRDL2 SPMIP8 RP9P LRFN5 TGM2 TOMM34 SERHL2 CYFIP1 LOC440084 EMX1 MBNL3 UQCC2 PRKAR1A NEK7 ATMIN RND1 RAB3IL1 DUSP7 MAFF OPA1
TMEM233 BNIP3 ENY2 MTND4P12 KCNE3 RHEB GSTZ1 NQO1 TRIM36 RBM11 CTNND2 DDX60L DAD1 C4orf36 FANK1 GBA1 IPO11 SLITRK2 IL2RB KCTD17 CSPG5 GARIN1B FOXF1 ALCAM APLNR
GALNT2 KCNJ2 ATP6V1E1 ARF4 PAPSS1 DNAJC22 STXBP6 POM121B TANGO2 SCARA5 PARP4 VEGFB TAMALIN NUDT16 GULP1 ARMC9 MTURN TMEM100 MUL1 CACNA2D3 LINC00689 DYRK3 TEX56P SGK3 DLG2
SAMD8 CD53 PRAF2 LOC440895 ACOX1 SPAG16 LIMCH1 SCARB1 PTGES CNFN VWA3A KCNS2 LOC728392 LOC729722 CDC42SE2 TTC28 ZFHX4 SPACA9 HSPE1P7 BEST2 SRD5A1 VCX ZSCAN5A PXMP4 MICOS10
HTR7P1 NTNG1 CDV3 PRTFDC1 FBXO7 SRP19 GRHL2 HBQ1 KRTAP4-1 SYNJ2 SCCPDH ANHX BST2 CCDC92 CHN1 QTRT2 SH2B3 NCEH1 RAB27B PARM1 DCAF4 TMEM42 KCNH5 GDAP1 P2RY12
ASB4 RERGL FBXL14 LSP1 GHITM PLEKHA7 LINC00652 H2BC12 NOX4 ENOSF1 SLC25A48 ABI3BP CHL1 HMGCS1 BCAS1 HOXB7 UROS TIMM8A MBP URB1-DT BBIP1 IMPA1 STK24 SMIM7 CXADRP3
MR1 CFHR3 KRTAP13-1 DHRS4-AS1 MORN5 SDSL PFDN1 PADI2 NRP2 LOC342541 TAX1BP1 GIMAP5 ATPAF1 NADK2 GPR143 ITCH POR LINC02716 SLC6A16 IL32 PPP1R3G UBLCP1 CTNNA1 ZNF516 ESPL1
CPM C20orf141 CARHSP1 GFM2 ATIC POMP KIF9 NSMF MYL3 MAP4K4 ROBO4 NDC1 CDH20 RHPN1-AS1 SYT16 DUSP22 SPA17 RFPL3S TPRG1L UQCRB CHST3 RTKN FGF2 PCYT1B NPTX2
BCL11B ZMYND12 KCNJ10 NR4A1 PRR25 PDE1C HSD17B12 PTPRC SLC44A5 GPATCH2 OR2A1 CFAP43 GREM1 INSL5 DRC10 CSF3R NEO1 PARP3 TMEM74B AQP7P1 AAGAB LIME1 PRMT2 PIP4K2A CFAP36
TMEM144 LRP10 ANXA4 PPEF1 CCL28 VSTM2L ARMC10 TMEM45B DTX3L TM9SF3 ZBTB26 MYO1E LY6H FNIP1 FBXL7 NOVA2 TMEM164 RTL8C DDAH2 DHCR7 LOC131055 KRT9 CAB39 OLFM2 SLC25A20
ZBTB7C-AS2 TMED8 SHTN1 FRAS1 CCN5 ARHGAP28 MRPL55 RNMT CDH9 SOD1 SIAE LYLDT1 SEC14L5 GMPR2 KIAA1755 LSAMP ACOT7 MYCNOS PDE6B USP32 SEMA5B ITGB7 STING1 SCD5 CFAP58
LRTM2 DIPK2B NUDT15 DNAJA4 GIMAP7 RFX8 ASB2 PIGP FANCL LOC100130746 NUTF2 MOGAT1 CPED1 NDUFA6 TAPBPL AMFR HYKK SLC67A1 SPRR2E TAF13
